PRDM1 (PR/SET domain 1)
Homo sapiens, ChEA3 tissue library, retina

Content: genes co-expressed with the factor in samples of this tissue

Co-expressed genes (300):
VXN, ROBO2, CIB4, EPHA7, PROKR1, SOX4, NEUROD4, ZBTB18, CRACD, CXXC4, EPC1, ATF7IP, GPM6A, CHRNB4, AMER2, INSM1, MPPED2, LHX9, CCNG2, ZNF704, TFDP2, FAM117B, KDM3A, CSRNP3, FAM184B,
SF3B1, SNAPC3, ILDR2, PTPRZ1, ASCL1, NSD3, KMT5B, EPC2, UBXN7, EFCAB7, BHLHE22, ZNF3, EMSY, GLI3, NAA16, TRIM9, KCNK3, RPL12P30, CREB1, BACH2, DCTN4, MAGI1, MTF2, NEUROG2, LGR4,
C9orf72, DACH1, RASGEF1B, MSL2, PLP1, SENP7, NCAM1, SRRM4, MED13L, ARL5B, CCDC88A, LHX4, MAB21L1, OR9K1P, RORB, EPHB2, MTERF2, DLL4, EML4, DMTF1, ZC3H12C, MYB, CCT6A3P, SECISBP2, CLK1,
SUPT20H, PCGF3, TRIM24, LRRTM2, TIA1, RBPJ, ZNF608, PCDHB15, GRIP1, TRIM71, WDR19, RSRC2, ZNF84, PHF20L1, ZEB2, GLCCI1, MRPS31P5, SLCO5A1, RSPO2, RBM6, UBR5, ZFP37, MOB3B, RP4-665N4.4, PNISR,
TCAF1, GRIK3, ZBTB10, RCOR3, NKTR, DENND11, ADGRL2, MARCKS, STOX2, STRADB, SLC22A23, AIF1L, CHD7, GTF2I, U2SURP, ZNF140, MATR3, PHIP, ING3, PAPOLG, CNOT2, ZNF117, HEYL, BCLAF1, TTC14,
OLIG2, YTHDC1, SSBP2, PLPPR1, STON1, NREP, PBX1, BTAF1, RCOR2, CLK4, OGA, CREBZF, HNRNPH1, CCNT2, SAMTOR, TTC21B, SFPQ, SORCS1, SIRT1, SRGAP3, RBM5, NR2C2, TRMT13, RBM8A, PGAP1,
ZHX1, GUCY1A2, TFAMP1, ZFP62, MEIS1, TRIM13, FBXW7, TET3, MLLT10, UHRF2, CHRNA1, TNKS, SETD5, SEMA5B, NIPBL, ARK2C, INTS8, ZNF251, INSYN2A, HECTD2, GTF2IRD2B, C2CD5, RASA4, ZNF300, MAML3,
ZNF292, MYCL, NRCAM, CCDC14, ZBTB26, PLEKHA1, NSUN6, SP3, PURG, SLC25A27, RFX3, KLHL7, CPSF6, CLXN, GSE1, ZSCAN23, C2orf68, DAPK1, DHX36, FUBP1, ARHGEF26, KMT2E, LEMD1, TMEM132B, NR2C1,
SCARB2, MED28, YPEL1, PUM2, PTBP2, FNBP4, THSD7A, TRDMT1, N4BP2, TUT4, GRIK2, SPAST, SORCS2, FRYL, SLC6A3, LCORL, TCF12, RBBP4, SCYL3, RNF38, KLF12, NES, STXBP5L, STAG3, FBXO11,
LRRN3, SLC16A9, TMTC2, DCP1A, DLL1, ZKSCAN7, TRIM33, HOXA1, PTPRD, ZEB1, KALRN, ZSWIM5, PAN3, SREK1, USP47, ADGRL3, ZNF197, RIMBP2, TMEM260, IGSF9B, MON2, SLC4A8, ZNF655, EZH2, CLASP2,
REM2, ZNF454, CNOT6, DPY19L2, ADGRB3, SOX2, ZNF195, AGAP4, GTF2IP1, COG3, MAPK8, PRDM13, HNRNPK, ZNF189, TRAPPC11, NSG2, DCAF16, LRP6, HNRNPDL, LATS1, TTC23L, CERKL, PDS5B, CNOT6L, ANAPC4,
CDH12P2, TOP2B, TMEM218, PDE7A, P2RY1, FABP7, ZMYM2, LMBR1L, ANKRD10, ZNF318, FOXP2, MVB12B, MTERF4, KIAA1958, PCF11, TMX1, ZSCAN9, USP6NL, NWD2, TMTC4, RP11-339B21.8, ANKRD49, SMARCAD1, BAZ2B, AKT3
